Organism: Homo sapiens
Source: Harmonizome dataset HMDB Metabolites of Enzymes
Set type: metabolite
Association: protein-metabolite associations by manual literature curation
Measurement: association by literature curation

Genes (34):
APOA1, APOA4, APOA5, APOB, APOC3, APOE, CD36, CEL, CES1, CETP, CPT1A, CPT1B, CPT2, DGAT1, DGAT2, LIPA, LIPC, LIPE, LIPF, LIPG, LPL, MGLL, MOGAT1, MOGAT2, MOGAT3,
MTTP, P4HB, PLB1, PNLIP, PNLIPRP1, PNLIPRP2, PNPLA3, PNPLA4, SLC27A1

Set: TG(22:4(7Z,10Z,13Z,16Z)/22:4(7Z,10Z,13Z,16Z)/18:4(6Z,9Z,12Z,15Z))
Link: http://www.hmdb.ca/metabolites/HMDB54832
